Organism: Homo sapiens
Source: GTRD 20.06 (part 4 of 4)
Method: at least one ChIP-seq meta-cluster of the factor in the promoter, -1000 to +100 bp from the transcription start site

Bound genes, continued:
SHROOM3, ENSG00000257512, CTSH, MDH2, AC083880.1, SRGAP1, AC090826.2, B4GALNT3, ENSG00000151327, CIDECP1, STK10, PRR13, SYN2, DVL3, BCR, ENSG00000267110, DDX11, ONECUT2, JAKMIP3, PUM3, TBX4, RPS6KB1, AC013565.3, ZNF112, CPLX3,
LINC03034, GLIPR2, ENSG00000262539, ENSG00000254270, TBK1, VAV2, CAND1, TMEM254, ABCA6, ENSG00000275406, TRNT1, SBSN, CERS6, RTP3, ELOF1, YIF1B, LINC01805, GBF1, NSUN6, ENSG00000262445, EIF3L, ENSG00000251583, CRADD, AC139530.1, CNPY1,
RNU1-91P, MIR200CHG, EVC, WDR31, KCMF1, ENSG00000279604, RSL24D1, CSPP1, IFT56, CSNK1E, IKBKG, SEMA4C, MIR3176, LGR4, NR2C2, RAD51C, ZNF843, HSPA12A, LOC100130357, CACNA2D2, ZNF385A, GATAD1, ZNRF1, ZNRF2, LRRC8A,
NACA4P, GLT8D1, AL118556.1, SIRT1, FRS3, TSNARE1, AGK-DT, TOM1L1, SYAP1, ATP6V0A2, LINC00513, AL162713.1, FARP1, ZNF641, CERS4, LOC124906209, TIPE3, MIR550A2, LINC01964, ENSG00000264031, ENSG00000237402, NSFL1C, PEX5, PCGF3, C14orf39,
S100A1, ENSG00000271028, UBE4B, TADA2A, VCPIP1, ULK4, PRRT3, CYP1B1-AS1, RPL17, NMRK2, RETREG2, APELA, SLIRP, RCAN2, NANS, ZNF446, RPS15AP39, ZFP90, AL008718.2, ELP2, LOC100420532, CYB561, SH2D3C, WDR86-AS1, CHCHD2,
AIP, ATP6V1G1, MAGOHB, GPT, ENSG00000268858, SH3BP4, OSBP2, HTT, ENSG00000250222, ENSG00000266844, VMP1, ENSG00000197943, AC020980.1, AC078880.4, BMI1, ENSG00000260837, EIF3I, ENSG00000213050, TPST2, VEZF1, IP6K2, TMBIM6, KIFC2, AC015819.1, FAM181A-AS1,
PAK5, ZNF276, PCM1, RANBP6, ATG16L1, DOCK9, LINC00304, KIAA0232, AL583722.2, TPCN1, CDC23, ING4, LINC01555, U2SURP-AS1, RN7SL698P, ENSG00000251348, DIRAS2, PEX1, CALHM3, MIR370, LOC124900443, PTMA, AC005256.1, ENSG00000278498, STK24,
TIAM1, AKAP13, ISG20, AL450313.1, MICAL1, GPT2, CTSV, ENSG00000267047, CCDC159, DUS2, FHIP1B, ENSG00000186676, LOC100288637, F7, MAF, CROT, RNPEP, HAX1, BCL9L, C16orf96, EPG5, TACC1, NDRG1, FAM216A, PTPRU,
RNASET2, NUF2, PHC2, ENSG00000274748, ENSG00000227813, R3HCC1, STON1, AC125613.1, ENDOD1, TTLL13, GREB1L, AL356753.1, MIR105-1, FSD1L, ENSG00000262333, EIF4G1, MARVELD3, PLEKHM3, CD274, SCUBE1, COL18A1-AS1, XPO1, PDXK, DPAGT1, KRT80,
PCNP, PIKFYVE, ABCA3, HIBCH, DNAJC18, IRF8, AD000671.3, PCOLCE, AC144450.1, CTSF, GRTP1, ENSG00000224908, BSG, RAB3C, ENSG00000230641, BCL2L14, RHBDD3, ZFHX2, ENSG00000279588, MYBL2, AC132872.1, CD99, ANKRD53, SCNN1A, ENSG00000279302,
SLC25A3, KCNT1, RHOT2, COL13A1, BTNL9, AC022034.4, SLC35F5, ENSG00000231170, ENSG00000215154, SIPA1L3, ZNF419, RNA5SP44, NFKBIZ, ENSG00000236751, MYEOV, RNF26, ENSG00000215440, ENSG00000253180, ADGRE3, SLC26A5, AL645608.5, LARS1, ATP6V1B1, DAAM2, GBX1,
RASAL1, FTSJ3, ENSG00000257666, PADI1, RANBP1, PHOSPHO1, ENSG00000188002, ENSG00000230914, RHPN2, AC099509.2, NHERF2, NR2C1, FRG1, AC025887.1, MFSD1, TARBP1, HNRNPDL, H3-3B, SBNO1-AS1, MMP11, C3, TUBGCP6, GNL1, RNASEH1, AL035250.2,
CIBAR1, RNVU1-21, KLK6, CHIC2, AKR1B1, LOC124904137, ARPC4-TTLL3, RNPEPL1, SRSF11, METTL15, AC023790.2, AMPD3, CNOT4, RERE, ENSG00000269516, ALAD, RNU6-282P, DLGAP2, TPO, RNF166, DNHD1, RNU6-884P, LOC124900277, ENSG00000225138, GHRHR,
VPS35L, KIF13B, ZBTB43, LMLN, IRX2, TMEM217, MYL12B, UQCRB, ZNF892, PRPF4, MPRIP, STIM1, RPS12, CNBP, RNF144B, ITPR1, RAB7A, ITGB6, ENSG00000184188, CCNJL, RNU6-46P, HPS4, ENSG00000137843, RNF19B, ZBBX,
ZNF292, PRPF19, NEURL1, RPS6KA4, MVD, AC015923.1, CHD8, AC020908.1, MYL12-AS1, TRPM7, SOWAHB, RN7SL688P, PRR14L, AC127496.3, ATM, CCDC92B, ZNF26, SPDYE2, ALDOA, ENSG00000260413, ENSG00000247199, ENSG00000255075, EPS8L2, AVPI1, SPINK13,
SYTL5, ENSG00000225259, SCAMP1-AS1, FAM220A, FRYL, AC087399.1, ENSG00000234476, PDCD6, RPL31P34, ENSG00000232508, PRR12, MAP4K2, AC026992.1, GMDS, MTRFR, RPL32P20, FAM43A, DST, KHDC4, GXYLT2, CEP350, C21orf58, ZNF384, PMM1, SYMPK,
ENSG00000259687, FMC1-LUC7L2, LRP10, ZSCAN16, TMEM30A-DT, SEC11A, ANKMY1, XRCC6P3, CABIN1, TUBE1, LYPLAL1-DT, NHSL1, ENSG00000255568, EPHX2, EDEM3, AC004870.4, RMDN3, CLEC3B, SAXO4, LY86-AS1, TPRA1, TAX1BP1-AS1, CST6, KIF1C, ZNF3,
PLXND1, SENP2, MIR1290, IMMP2L, ZMPSTE24, YAE1-DT, GINS3, ZNF8-ERVK3-1, TMEM198, PRF1, RASAL2, EN2, GPC6-AS1, ATP5MF-PTCD1, CISD3, TMEM132A, ENSG00000248180, RN7SL68P, SEMA3D, COQ9, AMOTL2, AC009704.2, HERC5, SLC25A12, ASL,
EWSR1, CEACAM22P, NR1I2, ENSG00000215296, CORO1C, PTAFR, TNIK, SMPD3, FGF12-AS1, TBC1D5, RRAD, ALDH1A3, ENSG00000268804, TMEM209, MYLK, FAM162A, SYNJ2, STX12, TECPR1, ENSG00000267938, PLEKHJ1, RPS6KL1, PRPF40A, ENSG00000260682, LOC124903398,
ATP5MGL, NAXEP2, PDXDC2P-NPIPB14P, CTBP1-AS, MYH9-DT, GALP, ENSG00000278050, AC076968.1, DSG1-AS1, POM121C, PPP1R18, U8, NSMCE1, IRF6, P2RX6, ZNF155, SSR3, KRTAP12-1, AC134407.1, SLC28A3, CEP70, CAMKMT, AC134349.1, ENSG00000261431, AL049629.1,
KYAT1, IMPA2, WDR11, LMBR1, VPS39, ACIN1, SLC5A2, RPL39L, NIPA1, KIF26A, RMC1, AC012557.1, ENSG00000217585, VTRNA1-1, MIR6786, NOD1, AL161785.3, FNTA, NFATC4, CA13, STX10, CFL1, SERF2, AP1M1, C1QTNF1,
WDFY1, GLCE, PRLR, ENSG00000227482, FAM229B, TAX1BP1, LINC01962, BCL6B, SNX29P2, NSUN5P2, RNF216, C2CD4A, CLN6, PLCB2, ENSG00000253553, ENSG00000280282, MRAS, ENSG00000167459, ETFA, RNU6-430P, CANT1, GABBR1, POLR3B, GJC1, SSB,
ENSG00000219993, CDS1, MIR3667, ATP1A1-AS1, GPATCH3, MIR4472-2, VRK1, ZBTB20, DTD2, FBXO43, SPHK2, COQ6, HIP1, ELAC1, TPRKBP2, FBXW8, SLC35E1, STK38L, AC083841.2, SCARNA16, ENSG00000273331, AC027335.1, PPP1R16B, CMAHP, APLP1,
THRSP, AC019254.1, SNORD118, LINC00355, BIRC7, CYP24A1, ARRDC1-AS1, LOC124900527, LOC101928093, ZCRB1, GOLGA1, CYP1B1, SPRYD4, NME1, ENSG00000279993, ENSG00000271064, ILF2, ENSG00000234261, VARS2, MLLT6, NEBL, TMEM126B, RN7SL862P, ENSG00000232848, ARHGEF2,
TEX264, CHD6, IRF2BPL, SMARCAL1, TMTC2, CAPN12, ENSG00000272135, AL121820.2, MAMDC4, EME1, RN7SL198P, RNF149, TMEM161B, LINC01514, HOXB7, Z69720.1, ELOVL3, TOR1AIP2, NAV2, CNOT6, ZNF787, ARHGAP18, ZNF610, SMYD4, DDIT4-AS1,
B4GALT7, LINC01470, NPLOC4, SNU13, CSTBP1, AK4, CTSB, ENSG00000247324, WDR27, DNAAF1, IFT88, CFAP46, MLX, WHRN, SRPK2, PFDN5, TCEA2, ENSG00000224032, HDAC7, ENSG00000259215, FASTK, GOT2, SDHAP2, DHX8, PALD1,
GRAP2, ADRA1B, PAWRP1, ADGRG1, WDR20, SF3A3, ANKRD36BP2, RUFY2, MIR541, ZBTB38, ENSG00000224963, NOS1AP, LINGO3, LINC00165, BCRP3, BMP4, GIGYF1, ENSG00000278324, ALG3, GLG1, AL928596.1, RFXANK, ENSG00000232208, MGST2, TUB-AS1,
RRP1, ANKAR, AVL9, AGRN, THOC3, GALNT1, AP001062.2, DRD4, FOXP1, NUP58, CEMP1, C8orf49, FTLP16, EIF1AD, AC090617.2, NSUN7, ENSG00000176857, LRRC40, USP34, RNVU1-6, ERICH6, GTF2H2C, AC004706.1, FGFR3, AC106795.2,
KCNMB4, ENSG00000232943, AC021016.3, RNU6-180P, TMEM234, VWC2L, CFAP276, ARHGAP24, SEM1, PPP1R12B, SLC2A11, PLAT, ENSG00000227028, SSTR5-AS1, SNAP25-AS1, ENSG00000263884, INTS2, AC109460.4, SPTBN4, MRPL33, ENSG00000272967, ENSG00000212127, AC012313.7, ABCC3, CTSA,
ABTB2, GLB1, ENSG00000267001, UBE2Q1, AP1S1, AZI2, RELB, AC115618.1, AC074032.1, AC064874.1, TNXB, ENSG00000239969, SEMA4D, TP53INP1, UNC5C, NDUFAF7, VPS72, HCN1, PTK7, ENSG00000244560, LINC01444, HSPE1, HSD17B1, RAB6C-AS1, ZXDC,
KARS1, WDR54, RNF175, LINC01978, MIR4733HG, PDPK1, MIR4456, IQCH, PTPA, WDR13, LPAR2, SYT2, KMT5A, NCS1, TOMM6, ADGRF1, AC084018.1, DUOX2, SUMF2, MROH7, AL360268.2, BAIAP2L1, LOC124903931, MACROH2A1, ENSG00000240265,
INHBE, TNNI1, FGF2, SLFN11, LOC105379340, COMMD9, AC012368.1, RHOQ, AL359091.5, ENSG00000224220, UBXN10, RARS1, PARP6, DDX5, ENSG00000266373, MIR4525, CLN5, CDH26, SNORD124, ENSG00000261717, YJU2B, AC009133.2, SNORD7, MINDY2, TEPSIN,
ZFYVE26, CYP2D8P, HNRNPUL1, CACNA1H, CACUL1, HACD1, STX6, ENSG00000277922, AAAS, SPAG17, TEKT1, NUP43, PSMA1, SIAH1, SLC7A10, DTX2, LINC01559, LUZP2, ENSG00000281162, C8G, ENSG00000233792, ENSG00000279879, ZNF442, CDO1, AC011933.2,
AKR1B10, SHC4, ATPAF1, SH3BGRL, PROSER3, ENSG00000231802, TPRG1L, HPS1, RPL21P23, POLG-DT, ACTR3, LOC107984643, AC022509.4, MBTPS1, WIPI2, RER1, RIPK4, CRTAM, BDKRB2, AL354813.1, UBE2W, CORO7, TFF1, PRR3, GNPDA2,
TIPIN, TRIM8, TMEM163, ENKD1, ZNF618, RSAD1, REXO4, CTC1, AL132671.1, MIR1302-3, MARK4, SPON2, GPR20, PYCR3, TPH2, DAPK3, FITM2, VAV3-AS1, GUSBP5, ADCY6-DT, KRTAP17-1, STIMATE, GNL3, AC093752.2, LOC105370921,
CDK5RAP2, TRIM25, RNA5SP162, SP4, DUSP19, TSPAN8, SLC38A8, NAPG, BFSP1, ENSG00000124593, WDFY2, THNSL2, AL161638.2, WNT10A, ATAD5, RN7SKP281, AL009181.1, EMC8, PSMD3, AL392172.1, SLC1A5, POLG2, FRMD3-AS1, CC2D1B, SOX21-AS1,
BIRC5, EXOG, PLXNB2, LOC105375610, LCK, RTL1, TMEM258, SLC35F6, AP4B1-AS1, MIR30C1, AC008764.5, SHD, ZNF280D, UBASH3B, ENSG00000230450, ENSG00000188185, BZW2, ENSG00000252045, ENSG00000228082, EDA2R, MYEF2, SCPEP1, FSD2, TTC23-AS1, PDP2,
ENSG00000244619, AL162497.1, MSANTD1, SNX33, INSIG1, SLC11A2, PRSS56, ZNF22-AS1, TP53TG5, ENSG00000272752, RTN4R, RNU4-30P, ENSG00000276206, HEXB, ZNF235, RFC5, SMIM24, PMS1, ENSG00000271495, H2AC21, MINDY1, CYFIP1, ALG1L1P, BSCL2, CCDC88A,
LOC105374796, ENSG00000223403, SDE2, UHRF2, RNU1-61P, ENSG00000233268, AC103952.1, PDXDC1, RNU6-558P, TUBAP14, SF3B3, SKIC2, BST1, OVOL1, CBFA2T2, ENSG00000234076, WDR43, DDR1, MANBAL, ENSG00000228917, ENSG00000269859, IKZF2, ENSG00000237637, ATIC, FAM178B,
RPS6KB2, SPRY2, SNX8, LOC124900562, RNF20, TDP1, FAM151B-DT, LINC00642, CXXC1P1, DUSP15, EXOC1, NPIPB8, GPR68, LCP2, ROPN1L, ATP6V0B, TMEM230, ERLNC1, CTAGE3P, RGS9, MCTS2, ZNF134, SAP18, IFT20, PYDC1,
RRP9, AL139349.1, B3GALNT2, ZFAND2A-DT, LRRD1, NSD1, PTK6, ENSG00000273015, PRANCR, AL590093.1, TBC1D31, SLC39A14, MTLN, PDZD7, AKAP3, TMEM208, POLR2F, ARL4A, ENSG00000260338, BAIAP2-DT, GTF3C6, ENSG00000184220, SLC52A2, ENSG00000226445, CHMP4C,
CTNND2, TNRC6C, C6orf141, GPAT4, NUMBL, DENND10, LRRC47, H2BC26, SPACA9, AP5Z1, DLC1, EGR1, TIPRL, TRPM6, RNU6-542P, AC106872.9, ENSG00000242953, LMNB1, STOX2, GPNMB, LOC124900469, C17orf75, DRGX, SLC5A10, HMGCL,
HMGCS1, LINC02482, AC074050.4, MARCHF10-DT, NFATC1, RSBN1L, ENSG00000250900, LINC01690, SMAD5, ENSG00000260156, GPR176-DT, C19orf53, ABI3BP, PHOSPHO2, ENSG00000250105, RFFL, RPL41, STAT5A, CIMIP1, ZEB1, POU2AF1, LRRN4, MAST1, CANX, AC069234.1,
ENSG00000238290, DUT, SLC26A1, MYOM3, RBM3, ZNF140, ZMYND19, ANAPC10, CCDC33, RNF41, RBPJ, RFX2, CR559946.1, BMPR2, ENSG00000270532, MAN1B1-DT, BAALC, AC112176.1, EN2-DT, EPHB1, ALDH1L1, DHX58, ARMH3, ADCY7, SHISAL1,
TRMT61A, SMIM14, ZC3H11A, TRAPPC2B, RABGGTB, LINGO1-AS2, RNF213, AC087749.2, LRP1, AC018685.1, BAIAP2, ZNF575, FRRS1, GTF2B, BTBD3, KRTAP10-10, SLC45A1, VPS4B, PRKCD, ENSG00000260914, EML2, AC211476.2, SLC28A1, ENSG00000253633, FLT3LG,
AL035427.1, NIPBL, STRA6, ENTPD8, CCPG1, SEMA4A, TMEM38A, B3GAT1, PI4KAP2, CIP2A, STOML2, COMT, HTT-AS, JPT1, GPCPD1, SKI, RTL8C, LINC02869, LITATS1, TACR1-AS1, QTRT1, HERC2, AL137779.1, ABHD17C, ENSG00000267598,
LINGO1, LOC124903670, ESPL1, MIR3622B, ZNF652, ATP6V1C2, TMEM170A, ENSG00000230952, AL355994.3, DNAH7, SLC22A5, GPN1, CCNG1, SLC45A4, HAL, GJB7, PCYT1A, CPLANE1, COL27A1, SYDE2, NR4A1, FAM222B, ALDH3A1, AC243571.2, VAX2,
PTAR1, ANAPC13, MC1R, SLC66A2P2, MTHFD2P3, TNNT3, LOC100287243, PGBD1, ZNF205, AC008738.1, AL031123.2, S100A13, LRRC20, GRK6, UTS2, TEX26-AS2, ITPK1, SLC4A10, PPT1, DAPK1, STON2, ST7L, SLC12A8, BUB3, RN7SKP231,
RIDA, LOC101927164, IGF1R, DMRT2, ATF7, AGBL5-AS1, NLRC5, AP001198.2, HCCS, MYO1E, DMTF1, ELMO1, OLMALINC, SNHG11, ENPP7P7, MED13, FMNL3, BFSP2, ENSG00000228450, SLC39A8, TEAD4, CIAPIN1, MIR4462, UBE2V1, RAD50,
MGLL, ARPC1B, ENSG00000246898, KIF15, RN7SL182P, HTR5A, AC133552.5, ENSG00000242307, PTP4A2, KLF13, AP001626.1, MIR548K, RN7SL753P, HNRNPM, RNU1-88P, XAB2, TCOF1, TMEM150B, LRRC46, TTC14, PRDM2, TIMM22, SCAP, ENSG00000279407, ZNF852,
KCTD18, SPECC1L, SLC6A13, NFASC, PSMD7, ACTE1P, ADORA2B, ENSG00000235497, RLF, PRR25, ENSG00000278954, ANAPC16, FGFR1, MIR1293, GRAMD1A, STPG1, ZNF10, ZCCHC12, CARD8, BOD1, IGFBP7, SGPL1, B3GNT5, NELFA, KAT14,
BCKDK, AC020900.1, AL356441.1, SUCLA2-AS1, RNF135, TAF4, HPDL, WDR73, CMBL, ZFX, AC123595.1, MROH2B, ATP2B4, LRP12, LINC01547, ADAP2, FANCM, DENND2A, ENSG00000263293, PARP4, PRKCE, KCNMB3, NBPF14, ENSG00000279935, TRIM9,
SLC25A20, MIR3178, FAM180B, RAB12, CAMSAP2, ACTR2, HAMP, ENSG00000255122, TMEM79, UBB, COX7A2, RNU6-1329P, RBM42, ANKRD30BL, PDCL3P6, SEC62, PRICKLE1, TSPAN4, TFIP11, PMPCA, ENSG00000211513, MIR4527HG, MKRN1, DAGLB, ENSG00000232807,
KBTBD6-DT, ADH5, PRELID1, MIR6874, TPPP3, ARL2-SNX15, ZNF605, LIN37, AC005522.1, CDT1, ILRUN, CPNE2, COXFA4L3, LOC124904695, YIPF5, CSRP1-AS1, DPH7, PAFAH1B1, HDAC6, FBXL2, ATP13A3, PTPRK, ENSG00000276087, ATP6V0D1-DT, SPTAN1,
ZFX-AS1, CEP83-DT, HES4, LRCH3, SMC4, LOC105374308, TRIO, AC105219.2, ENSG00000273265, PRAP1, RMND5A, RNU6-1010P, UNC93B1, ENSG00000279939, PSMG1, PDE9A, PPT2-EGFL8, UTP23, RABL2A, DGLUCY, CENPU, CREB3L4, PPP1R16A, AACS, CPNE8,
ENSG00000224467, ENSG00000214646, ZNF628, SH3BP2, BMX, SOX6, ENSG00000237298, ESRRB, POLR2J4, ENSG00000205534, ARRDC3-AS1, FAM111A-DT, CSRP1, ENSG00000236044, MSLNL, GRINA, ENSG00000233684, LRGUK, ENSG00000283352, PCBP3, ENSG00000213386, MIR193BHG, G6PD, TMEM144, LOC100996660,
HELLS, TATDN3, PCYOX1, CFHR1, ETNK2, CASTOR2, 7SK, PRKRIP1, FAAP24, MIR4519, MTRR, SLC2A14, AURKA, AC002347.2, CREBRF, N4BP2L2, SRA1, LOC102723324, EIF2S2, CPLX1, RNU6-43P, SNORA84, AC073517.1, ENSG00000255583, SNRPC,
CCS, ENSG00000205622, ENSG00000255354, PLEKHA8, PRECSIT, TMEM231, ENSG00000253852, ENSG00000254725, SLC19A1, LYNX1, ENSG00000239809, ENSG00000141979, IQSEC3, AC104964.3, UBE3D, ENSG00000227110, BRD7, TAOK3, TMEM214, JAKMIP1, MTMR9, HSD17B12, ABHD14B, MLYCD, NUP37,
SLC38A2-AS1, NRM, ENSG00000227495, PDE6D, ERVH48-1, AP001266.1, DRC1, SLC4A8, HERPUD2, LHX1, WNT7B, AC023794.5, AP2A2, APOBEC3F, NAPB, KCNK1, PTGDS, AC019209.3, ENSG00000213160, XRCC2, LINC00839, ENSG00000202260, AC019209.1, PIEZO1, HEY2,
TRAPPC3, RAB11FIP3, MEIOB, RNFT1, RPSAP51, ANKMY2, PRODHLP, SUSD2, AC110048.2, CHD5, KCTD5, RNF19A, RNU6-617P, ENSG00000228288, CCT8L1P, CELSR2, RSRC2, ENSG00000273189, PRPF39-DT, ENSG00000272525, VANGL2, RPL36A, CORO7-PAM16, LOC100287856, GATA6,
DNAJA4, LIMS1, TFRC, RNU1-153P, WDR18, CDK20, TPD52L1, GMFB, ZG16, ENSG00000228700, NFX1, TINAGL1, JTB-DT, AC009061.1, DPH3, AP001972.2, RCC1L, GREB1L-DT, EOLA1-DT, SLC25A38, NOG, C2orf78, GSN, ING1, SEC13,
AL049594.1, KIZ, MRPS2, CLIP3, TGM4, GRK2, APOF, PDCD10, CDH24, GSR, CLDND1, ELAVL1, WTAP, NDUFAF8, KIAA0586, VPS13B-DT, SEMA3B, MORN1, LINC02356, ENSG00000226549, HELQ, GUSBP1, ENSG00000278013, ENSG00000274547, ANKFY1,
RPS15AP29, GRN, TRAJ41, NCSTN, AC026950.2, CROCCP3, MIR153-1, POLR3GL, LOC101928107, RDH13, ENSG00000274293, ENSG00000265690, AP001628.2, ENSG00000262879, PCDHB3, GCN1, ENSG00000280419, TPI1, AC005323.1, BZW1, SLC27A1, ACSS3, LDHA, KCNQ5, ISCA2,
HECTD3, PGM2L1, ENSG00000225510, RAB37, MRPS30-DT, FADS3, TTC7B, AC002511.1, SNX30-DT, CSTF3, DNASE1, CDKN1A, JARID2, ENTREP3, OAZ1, SAAL1, ENSG00000183022, ENSG00000188459, LAMC1, TRIM2, DNM1, AC120498.9, MCM4, TMEM37, ARHGEF1,
UCKL1-AS1, DPM2, ZNF367, LOH12CR2, TGFBRAP1, EGR3, ENSG00000231018, RNFT1-DT, SPPL3, GALNT10, ABCC4, FAM107B, H2BC8, DTNBP1, VPREB3, AL138760.1, DENR, PLOD1, GINS2, DOLK, EIF4EBP2, SDC2, RASL11A, SLIT1, PI4KA,
ZNF268, MTOR, KDM1A, FAUP3, MIR1258, ENSG00000267314, ZNF271P, TRIM52, RPS3, RNU6-19P, ITPKA, AZIN2, ATF5, PKMYT1, ZBTB11, SMARCC1, ASPG, ZSCAN9, MIR519A1, WWC2, FASN, SGSM3, ENSG00000241362, TRIML1, PDZD2,
AF064860.2, MAPK14, PEDS1-UBE2V1, MTMR7, AGAP3, P3H3, C2orf92, TNFSF14, CEP63, PDZD9, VPS33A, LINC02987, NDST2, ELFN1, AGPAT2, ECE2, ENSG00000262420, DMPK, CCDC102B, TMCO4, MIR624, IZUMO4, SPG11, Z99572.1, ENSG00000283138,
ENSG00000241255, STYXL1, AGGF1, EMB, INCENP, ENSG00000278887, FARP2, AC090510.3, TMEM161B-DT, RPS25, AL136115.1, RPS15AP32, SLC39A4, GAN, LOC101929372, ZNF775-AS1, KCNS2, FAM174B, ENSG00000279917, C10orf143, AL513320.1, VTA1, CTCF, FMO1, RGS14,
FITM1, FBXL19, ENSG00000278938, DICER1, EIF5B, CEP15, NDUFA9, RN7SKP297, DRG1, LINC01278, PRKRA, MIB1, CDON, KALRN, SHISA2, TAF13, KCTD3, RASGRP2, FAM187A, MT1F, ENSG00000283208, ENSG00000272894, SPPL2B, LOC124900559, SCRIB,
RNU6ATAC, TRIOBP, ENSG00000273674, COQ7-DT, IKZF5, SYNE2, ENSG00000273269, PODNL1, ENSG00000133808, PRDM11, SPATA24, PHLDB1, AC005324.5, RN7SKP178, CLDN23, SLCO5A1-AS1, CNOT2, TNFRSF4, NPM1, ABCG2, ALPK1, C5AR1, STX4, MBP, AC145423.2,
KLHL24, WNT5A-AS1, ENSG00000237799, LOC101927793, MIR6715A, VKORC1, STRADA, PKD1P6, CD99P1, CD276, MED15, POMT1, CCDC124, TMC4, CD164L2, HDC, MSL3P1, ACTN1, ENSG00000258325, ENSG00000259374, MALAT1, RPIA, KLHL20, AP002340.1, PLEKHB2,
LINC00620, VIRMA, AL354892.1, LRRC14B, AGK, GPRIN1, PPP3CC, ELK3, ENSG00000283549, ENSG00000267239, CFAP70, DSCR9, GJA4, ABHD14A-ACY1, STAB1, PIGU, HAS3, TMEM105, AL391069.3, ENSG00000246334, PLPP3, ZNF221, ZNF500, UFL1, LSM14A,
GRM8, MIR4279, CENPT, SCARB1, AC145423.3, STMP1, PKNOX1, BAX, RAG1, CFAP251, ENSG00000280890, NGFR, MPHOSPH6, MIR3651, TLE4, C5orf24, ZFP36L1, RAI1, ORMDL1, HLA-DQB1, OAZ3, NDRG4, ACOX1, ADNP-AS1, NGRN,
CLUL1, MAPKAPK3, ENSG00000204685, HDAC11-AS1, TSGA10IP, AC007563.2, ENSG00000279613, MROH6, PRPSAP2, RNU6-823P, ALS2CL, LOC101929270, ENSG00000211674, ENSG00000261071, HECTD1, LOC107985020, RNU6-1050P, ENSG00000205625, ENSG00000188660, CDIPTOSP, ATF7IP2, RPS15AP18, PQBP1, ECH1, CLN3,
AC022364.1, ZSWIM1, QRICH2, CETN3, ENSG00000260170, PLCD3, DCAF5, F10, STAT3, PNMA8C, SCGB2A1, ANKK1, LOC124905119, ENSG00000093100, ZC3H12A, AC104184.1, ZNF565, NECAP1, DCAF17, RNA5SP206, MBTPS2, TXLNG, DPH5, SNTG2, AKR1E2,
FCRL4, UNC5B, ENSG00000261832, LARGE2, HIPK1, ENSG00000225098, VPS54, HKDC1, ZCWPW2, MCM3AP, PAN3, NUDT11, ENSG00000258611, LOC124900284, CDC50A, SYTL3, CDH4, CACNA1D, NOTUM, ARF1, HSF2BP, MSL2, GNAI2, ZMYND15, ENSG00000259164,
ZNF19, TTLL9, TTLL10, RPH3AL, LOXL1-AS1, P2RX5, VIL1, SNORD101, LOC105372710, VANGL1, WWP1, ENSG00000111850, STX16, RD3, AC079866.2, NCKIPSD, PRKAR1B, IDUA, AC064836.2, ADAM12, MIR3142HG, SAR1B, EMP1, ANKRD11-AS3, ALG10,
ENSG00000240180, RPL34P13, ELAPOR1, GOLGA5, CLIP1, KIAA1614, MIF4GD, ENSG00000231702, SERTAD3-AS1, PIK3R4, ENSG00000100101, ENSG00000245552, DYNLT2B, ENSG00000224897, TCTN2, TBC1D19, SAMD11, ENSG00000251229, PDE4D, KIF27, ENSG00000258691, JAKMIP1-DT, SCYL1, DNAAF3, RAB6A,
CNOT1, ACSF2, MPI, PRRC2C, LINC01391, MIR4802, SHARPIN, PDZD8, CCND1, NFIL3, AC009088.3, TIGD6, EPHB6, SUDS3, AQP5, AC245014.1, AC007014.1, MIR7973-1, LMAN1L, ENSG00000279946, APOO, SERINC1, INTS9, AC080129.1, RPL4P6,
TSPAN15, ENSG00000280561, MYOM2, DNTTIP2, CLINT1, COG1, OXTR, AEBP1, CAPN1, ELAC2, SELENOOLP, ENSG00000259316, F12, MIR548Z, MOB3A, OXSM, PLEKHA2, TIAL1, VAT1, ENSG00000264404, CTNNA1, AC140118.1, SMAGP, AL008733.1, SMIM30,
ENSG00000279979, AC008569.1, PAPPA2, TNFAIP3, SMIM10L1, CYB5R3, RPL21P5, PTDSS1, LOC101926907, STIM2, AHNAK2, FANCA, COMMD6, CALCOCO1, TNS1, AC015912.3, ENSG00000248503, TBC1D26, MARVELD2, GPR158, NHS, TMEM61, SENP5, ENSG00000226789, ENSG00000253959,
LPAR5, LAMC3, DLGAP4, KLRG2, LOC105373974, RPL13P11, LPGAT1, CAPNS1, INPP4B, RASGEF1A, AL606970.1, AL358790.1, LAMTOR2, SBK1, CMC1, MIR6797, RPL8, TPRG1, CRAMP1, ARPIN, PHB2, KPNA3, ALKBH1, HINFP, ATXN1L,
BRD9, AC015712.1, PWWP3A, MARCHF3, RHBDL2, ENSG00000226239, LOC124901189, FPGT, FLYWCH1, HMGA2-AS1, SLIT3, RAP1GAP2, HLCS-AS1, LOC105375635, NME1-NME2, RNA5SP152, ARG2, BBS1, GANAB, CENPC, TRIP12, MEIS1, MRPS11, TNFAIP6, AC073263.1,
CNIH4, ENSG00000231770, AL160035.1, DDI2, RBM20, NUCB1, SPINT2, FAM117A, PRR14, TTC39C-AS1, MAIP1, AC068389.2, C2orf76, HK1, DNAJC5G, RPA1, VGLL4, FAM181A, AC068205.2, RNU4-73P, MYBPC1, HSH2D, ARF3, CDSN, PIR,
PPP1R14C, MCFD2, ENSG00000225511, PLPP1, AL157831.2, CARD19, MIS18A, DENND3, ANKS3, ENSG00000163602, MIR1228, FOXR1, SRRM3, MRPS18C, BRWD1, TSPOAP1, PABPC1L, ZNF420, NPL, TFF3, MBD1, ZCCHC18, ENSG00000105988, CDC73, MAFK,
ENSG00000235010, ENSG00000246575, TTC19, ENSG00000243024, MVK, KIF22, CLPP, ZDHHC18, REST, AL118558.3, COLEC12, NIBAN2, CDS2, PDSS2, SLC37A3, DUTP4, CHST8, ZSCAN16-AS1, ABCC1, RBM5, ENSG00000272721, AC008622.2, ZNF436-AS1, RNU6-367P, STARD10,
ADI1, CACNA2D4, PMS2P3, MAPK6-DT, SIGLECL1, LOC127814295, ELOA-AS1, PLEKHM2, FANCI, PIGO, C16orf86, EXOSC9, ENSG00000270711, PIGC, CYP2R1, ASIC3, ACTR8, ADD1, MMD, UPF2, LINC00616, MTND2P23, AL353803.4, RGL3, HLA-DMA,
TEX14, PHF20, C4orf54, FER1L6, DOT1L-AS1, SERGEF, ADM5, ENSG00000260007, CDC42EP2, STAU1, AC093821.1, KLF10, MRPS30, ERGIC1, MARK3, AC106874.1, ENSG00000234664, SLC35B1, ENSG00000202217, LOC124906712, SNAP23, GVQW3, SAMD8, LINC01829, ZMYND8,
MTREX, AC009093.2, MIR2276, HGSNAT, PEX16, SNX29, Z92544.2, LRP5, PACRGL, SFXN4, LINC01558, GPR160, IARS2, MUC6, STARD7, CAPN1-AS1, BACH2, HLA-DMB, RPRD1A, SLCO2B1, MIR320C1, SH2D3A, KDELR3, PSPC1, AP005432.2,
SH3RF3, ENSG00000258737, RAPGEFL1, E2F4, TOB2, PPCS, GNPDA1, LSM2, WEE2-AS1, BIRC3, CCNYL1, ENSG00000171483, CFAP410, SLC61A1, ZIC4, IFT74-AS1, RNU6-848P, CNDP2, MAEA, DAXX, ENSG00000258256, MORN5, BRME1, NAA50, COL4A5,
DCK, DYNC1LI2, LTBR, ZNF581, RBPMS2, ENSG00000231031, ENSG00000239544, TBC1D10A, LINC01229, SNX3, SPAG7, GBA1, IQANK1, CCDC57, BID, LINC02615, FERMT2, KANK2

Factor: PAX2 (paired box 2)
